microRNA set: MRPL24
Species: Homo sapiens
Database: miEAA, miRTarBase mature

microRNAs (2):
- hsa-miR-1260b
- hsa-miR-18a-3p
